Relations of Homo sapiens SST in curated interaction databases, through Pathway Commons

SST interacts with APP (IntAct) [PMID 32814053]; PDIA2 (BioGRID) [PMID 15590633]; SSTR1 (HPRD) [PMID 1346068]; SSTR2 (HPRD) [PMID 1346068]; SSTR3 (BioGRID/HPRD) [PMID 1337145]; SSTR4 (HPRD) [PMID 8100352]; SSTR5 (HPRD) [PMID 7908405].